Organism: Saccharomyces cerevisiae
Source: YeastEnrichr library GO Biological Process 2018
Set type: genes annotated to a Gene Ontology biological process

Genes (10):
CLP1 PDL32 POA1 PTC1 SEN15 SEN2 SEN34 SEN54 TPT1 TRL1

Set: tRNA splicing, via endonucleolytic cleavage and ligation (GO:0006388)
